Compound: PHENYLPIPERAZINE
Species: Homo sapiens
Database: Probes & Drugs

Targets (18):
- HTR3E (5-hydroxytryptamine receptor 3E): cellular pActivity 5.52
- ADRA1B (adrenoceptor alpha 1B): biochemical pActivity 6.1
- ADRA1A (adrenoceptor alpha 1A): biochemical pActivity 6.1
- HTR3A (5-hydroxytryptamine receptor 3A): biochemical pActivity 6.37
- HTR2B (5-hydroxytryptamine receptor 2B): biochemical pActivity 5.92
- HTR1A (5-hydroxytryptamine receptor 1A): biochemical pActivity 6.42
- DRD2 (dopamine receptor D2): biochemical pActivity 5.17
- HTR3B (5-hydroxytryptamine receptor 3B): cellular pActivity 5.52
- HTR1F (5-hydroxytryptamine receptor 1F): biochemical pActivity 6.85
- ADRB1 (adrenoceptor beta 1): biochemical pActivity 4.72; cellular pActivity 5.87
- HTR1B (5-hydroxytryptamine receptor 1B): biochemical pActivity 6.85
- HTR1D (5-hydroxytryptamine receptor 1D): biochemical pActivity 6.85
- HTR2C (5-hydroxytryptamine receptor 2C): biochemical pActivity 5.92
- SIGMAR1 (sigma receptor chaperone 1): biochemical pActivity 4.94
- HTR3C (5-hydroxytryptamine receptor 3C): cellular pActivity 5.52
- ADRA1D (adrenoceptor alpha 1D): biochemical pActivity 6.1
- HTR3D (5-hydroxytryptamine receptor 3D): cellular pActivity 5.52
- HTR2A (5-hydroxytryptamine receptor 2A): biochemical pActivity 5.92
